argininosuccinate lyase activity
Drosophila melanogaster, Gene Ontology annotations

Catalysis of the reaction: N-(L-arginino)succinate = fumarate + L-arginine.

Identifier: GO:0004056
Parent terms: is a amidine-lyase activity
Aspect: molecular function
Evidence codes: IBA biological aspect of ancestor; IEA electronic annotation; ISS sequence or structural similarity

Genes annotated directly (1):
- Argl (Argininosuccinate lyase): enables, IEA; ISS; IBA
